Curated Gene Ontology annotations of one organism
Evidence codes: ISS sequence or structural similarity

glycerol kinase activity (molecular function, GO:0004370)
- glpK (Glycerol kinase): enables, ISS

glycerol metabolic process (biological process, GO:0006071)
- glpK: involved in, ISS

Organism: Streptococcus pneumoniae P1031
